Organism: Homo sapiens
Source: ChEA3 tissue library, skin
Content: genes co-expressed with the factor in samples of this tissue

Co-expressed genes (300):
BPIFC GLTP ZBTB43 NCCRP1 AC025335.1 TFAP2C MPZL3 PLA2G4D GABARAPL2 SLC15A1 CA13 SERPINB13 RAB1A RAB3D SLC28A3 HAL SIAH1 ELMOD1 PCMTD1 KMT2E ZFAND6 HECA CLCN3 CD1A HPSE
TPRG1 ZNF677 MYB LRATD1 RAB6A GCH1 CD9 FAM153B CDC37L1 SLC22A3 PEX11B LRRC1 PDCD4 TRA2A ZC2HC1A FAM135A AADACL2 OTUD1 OCLN ENDOU GLB1L3 CD1E ZNF273 MKRN1 CLPX
YTHDC1 C11orf71 CH507-9B2.9 HIPK1 BCL11B MANSC1 SRRM1 AC005251.3 P2RY1 GLCCI1 CNTD1 SH3BP2 PPP6C EAF1 CTD-2287O16.1 PANK1 MAF RNF149 SPAG16 GABPB2 PPP1R2 NPY1R GSDMA TRIT1 PROM2
OARD1 PPP1R14C RAB14 ANKRD46 ELOVL7 MAT2B PSMD5 CLDN8 SMIM14 ABI1 MPP7 AFTPH CPEB2 ARHGEF35 CPEB3 GAN MYO6 RP11-569G9.7 IQANK1 NEBL CSTA GJA1 EIF4E MYLK4 HYCC2
SLC49A4 ID4 FAM153A AFF1 BTC CDC42SE2 FOXQ1 CTNNBIP1 ZBTB18 XK MEAF6 MAP4K5 ETFBKMT RALA RPL23 CLEC2A GIPC2 YPEL2 SLC22A5 RP11-35D5.4 FBXW7 NIPAL1 RAB11FIP1 CLINT1 TNFRSF13C
POLR2M PLEKHF2 UBE2B PREPL TRAPPC6B PRRG4 STK24 RP1-278E11.3 SNIP1 TET3 PPP4R3A P2RY14 USP6 L3MBTL4 TUFT1 KIF21A EEF1DP3 ZNF548 CLDND1 LDLRAD3 TMPRSS11GP UBE4B CHPT1 MTHFD2L FBXO3
REST AC002310.17 C1orf210 BCL11A FBXO45 OTUD7A MAFB LSM14A RAB2B RFFL PLEKHA1 TNFRSF19 CCDC152 AXIN2 DEFB1 RMND5A CCL15-CCL14 RAMAC PIK3C2B ESYT3 EGR3 TULP4 YTHDF2 MRFAP1L1 UVSSA
IRF2BP2 LRIG2 RAB21 CLDN16 RORA RAB40B GNAI1 TTC22 NPM1P41 NDUFA5 H3-3B TJP1 SLC19A2 CNTNAP3B NECTIN4 ACADL RERGL GATM MMD NPTN FAM204A PERP JMY TTC32 GAL3ST4
KLRF2 YTHDC2 LCE1E RABL2A PER2 TSPAN13 GRAMD1C H3-3A NEIL2 RCOR3 GRHL2 RALYL ZNF662 TIFA NAB1 EPPK1 PHYHIPL DAAM1 MBNL2 ZNF431 VPS36 MAL2 AQP3 RAB10 ZNF224
RAB11A ARAP2 YTHDF1 CTD-2290C23.1 SHTN1 TUSC1 R3HDM2 MBIP BMP7 RUNDC3B ETV3 ZFP14 SLC16A10 CLEC5A PRRC1 FAM221A CPEB4 HNRNPH1 UBE2E2 USP32P1 BRWD3 DLX5 CYP4F3 NAP1L2 SRGAP2C
NFIA ABLIM1 DLG2 MTND5P26 MOB1B ADTRP MTMR11 SPOPL CLIP1 ACKR2 ATAD2B MXD1 C1orf56 KLF5 GRIP1 LAPTM4A KRT77 EGLN1 SRSF2 PPM1B PCDHB14 CCL14 KDM2B AC005351.1 MTATP6P26
SLC25A30 ZNG1F LRRC75A BCL6 LMBRD1 TMEM9B TMEM168 RP11-452N17.1 GSTA4 SHOC2 SMNDC1 MREG MUC15 MAP3K1 TFAP2A RIOX2 TMEM106B SEH1L KLF8 ZNF681 RAB18 SULT1E1 GTF2IP1 SCD5 RETREG1

Transcription factor: PRDM1 (PR/SET domain 1)
